Organism: Homo sapiens
Source: DISEASES (Jensen lab), knowledge channel; confidence from 1 to 5

Genes annotated directly: confidence 5, MedlinePlus (9):
- ABCA2 (ATP binding cassette subfamily A member 2)
- MBOAT7 (membrane bound acylglycerophosphatidylinositol O-acyltransferase MBOAT7)
- APOC3 (apolipoprotein C3)
- TM6SF2 (transmembrane 6 superfamily member 2)
- JAG1 (jagged canonical Notch ligand 1)
- GCKR (glucokinase regulator)
- TRIB1 (tribbles pseudokinase 1)
- NOTCH2 (notch receptor 2)
- PNPLA3 (patatin like domain 3, 1-acylglycerol-3-phosphate O-acyltransferase)

Term: ICD10:K76
